# HOXA2 (homeobox A2)

Organism: Homo sapiens
Source: ChEA3 tissue library, lymphatic
Content: genes co-expressed with the factor in samples of this tissue

Co-expressed genes (300):
PRSS23, ADGRL4, MYCT1, CACNG6, PEAR1, PDGFB, PODXL, ROBO4, HOXB8, TCF15, EHD2, DDAH1, PSMD4P1, RAI14, C8orf48, NYAP1, EPHB2, TBX1, COL13A1, CLEC14A, CAV2, POLR3G, CLDN11, MARCKS, BCAR1,
PROCR, TBX18, PLXNA2, CDH5, PDPN, IGF2BP2, HOXD1, FBXL7, NT5E, EDN1, RAC1, CDK2AP1, PVR, CAV1, APP, AFAP1, NR2F2, ANO4, VAMP3, ESX1, JCAD, CCNYL1, NRARP, PTX3, APLP2,
FKBP1A, HMGA1, MTUS1, KCTD8, BNC1, ANXA2P1, TNFSF18, PCDHGA11, RGS4, CLIC4, GNG12, ASAP1, CTD-2135J3.4, NHSL1, S100A16, SORBS2, ZNF185, SEPTIN10, PRRG1, ANKRD1, FAM171A1, MCAM, TUBB6, ESAM, DIRAS3,
CRIM1, MCFD2, ASAP2, PALM2AKAP2, ENKUR, NGF, RP11-386I14.2, RPSAP52, CD9, RP11-174O3.1, HES2, ARHGEF28, ARSJ, DNAJB4, ERG, MANSC1, DKK1, ARHGAP23, RBMS2, MSANTD3, ANXA2, FKBP1C, TULP3, MYOF, ZC3H7B,
CD59, SMURF2, CIMAP1D, GBX2, TPM4, THSD4, PURG, RTN4, PEA15, ARAP3, GSTT2, SH3GL1, PIERCE2, ANKRD33, CDH13, BMP4, TSLIG3A, TM4SF1, STATH, MFAP2, DAB2, STX12, MET, FBLIM1, RP11-386G11.11,
NKAPL, NES, ITGA6, ARHGAP42, ECSCR, CPNE2, GAL, IPO7, HOXA4, FRMD4A, IQCJ-SCHIP1, HOXA11, GNAI2, VKORC1L1, TJP1, PCDHGB7, CYB5R3, CALU, HTR1B, FOXC2, AC009336.19, EPAS1, VIM, VAT1, PLBD2,
HHIP, FABP5P7, MMRN2, PARVA, RP11-322E11.6, TM4SF18, TSPAN18, PCNPP3, SYNPO, ENG, DKK3, REXO2, FAM120A, ANLN, SOX18, ADGRF5, HMGA1P1, PLK2, PPP1R13L, CLEC1A, YWHAH, EHD4, ESM1, GPR4, GNG11,
RHOJ, UBE2SP1, TUBB2BP1, SHB, FJX1, CAVIN1, RP11-101E5.7, AJUBA, RP11-564C24.1, PRXL2A, PXDN, YWHAE, TMEM233, LRRC8A, GPR143, CDC42BPA, ANXA5, GS1-184P14.2, SULF2, ZFHX4, RAB5C, SNRPEP4, WWTR1, ECE1, TXNRD1,
HSPG2, SUMO1P4, TIPE3, RPSAP73, AC009065.1, NID1, SPIRE1, FRMD6, LAMP3, HOXD10, SLC29A1, SNX7, EFEMP1, ALPK3, RPL6P27, PTPRF, SCN5A, HOXD9, ATP6V1G3, KIF17, COX6A1P2, TMEM88, COX20P1, FTH1P15, SPNS2,
CCIN, LRRC71, RP11-805F19.4, PCDHGA2, APLN, RP13-444K19.1, TGFB2, LRP11, GIPC1, SNX3, RPL13AP5, ADAMTSL1, CKAP4, AWAT2, LRRC38, QKI, MMP1, PSMD12P1, CFAP161, SEMA6B, PLS3, RALA, PALMD, RANP1, ALCAM,
HSP90AB2P, WNK4, CD99, BST1, RP11-324J13.1, CEP55, ZNF300P1, PTPN14, RP11-212D19.4, SIRPA, PTTG1IP, GLCE, MARCHF4, MCMBP, STEAP1B, SEC63, RP11-466H18.1, AADAT, RP11-989E6.13, BCAR3, ARHGEF15, SHISA4, CD109, JAG1, SCHIP1,
RGS20, SHROOM2, PLCB3, PAIP1, GNA11, RP11-403B2.10, WFS1, UACA, POPDC3, B4GALT5, E2F7, RPL37P6, MRPL50P2, WWC2, RP11-1012A1.7, RBFOX2, AC104843.3, STC2, RASSF8, STK32B, LOX, NACAD, CAVIN2, EPHA2, SH3D19
